GO term: serine palmitoyltransferase complex
Species: Arabidopsis thaliana
Database: Gene Ontology annotations
Description: A protein complex that catalyses the condensation of L-serine with palmitoyl-CoA to form 3-ketosphinganine, the sphingoid base which is the starting point for all sphingolipids. In bacteria the enzyme is a cytoplasmic homodimer, whereas in eukaryotes the enzyme is a multiprotein complex localised to the endoplasmic reticulum. The eukaryotic complex consists of catalytic components (SPTLC1, SPTLC2 and SPTLC3 in humans; LCB1 and LCB2 in S. cerevisiae) and regulatory components, which include activators (SPTSSA/SPTSSB in humans, TSC3 in S. cerevisiae) and negative regulators (ORMDL1/ORMDL2/ORMDL3 in humans, ORM1/2 in S. cerevisiae ).
Identifier: GO:0017059
Parent terms: is a palmitoyltransferase complex
Aspect: cellular component
Evidence codes: IBA biological aspect of ancestor

Genes annotated directly (3):
- LCB2 (long chain base2): part of, IBA
- AT3G48790 (Pyridoxal phosphate (PLP)-dependent transferases superfamily protein): part of, IBA
- SPT1 (serine palmitoyltransferase 1): part of, IBA
